Gene list: PMC10115638-41591 2023 2255 MOESM4 ESM.xlsx-HGG MYCN deletions-Unnamed 2 MYCN
Species: Homo sapiens
Database: Enrichr library Rummagene transcription factors
Study: PMC10115638
Set type: gene sets mined from supplementary tables of open-access papers
Resource: https://rummagene.com/

Genes (22):
ACTA2, ANKRD22, ATAD1, CH25H, FAS, IFIT1, IFIT1B, IFIT2, IFIT3, KIF20B, LIPA, LIPF, LIPK, LIPM, LIPN, MINPP1, PANK1, PAPSS2, PTEN, RNLS, SLC16A12, STAMBPL1
